Spib (Spi-B transcription factor (Spi-1/PU.1 related))
Mus musculus, UniBind robust binding sites

Method: ChIP-seq peaks with a well-placed motif match, within 1000 bases of a transcription start site; from most of the collection's experiments

Genes with a site, most supported first (607):
Snhg6 Gm29649 Ptpn18 ENSMUSG00000100280 Aff3 Wdr75 Gls Ankrd44 Hspd1 Hspe1 Ppil3 Nif3l1 Casp8 ENSMUSG00000089093 Gm26287 Atic Tuba4a Ap1s3 Sp140l2 A630001G21Rik Inpp5d Gin1 Ppip5k2 F730311O21Rik ENSMUSG00000102822
ENSMUSG00000077516 Tpr Odr4 Gm38009 Gm46246 Tor1aip1 Tor1aip2 Fcgr2b ENSMUSG00000103983 Usf1 ENSMUSG00000073492 Tagln2 Gm26801 Tfb2m Cnst Mir6904 Gm37074 Traf3ip3 Cited2 Abracl Tnfaip3 ENSMUSG00000097352 Tbpl1 LOC139637970 ENSMUSG00000097742
Traf3ip2 Gm16364 Fig4 ENSMUSG00000111131 Gm26257 Vps26a Pdxk Gm47015 Sbno2 Zbtb7a Mfsd12 Rfx4 Glipr1 Tph2 Esyt1 Zc3h10 Pa2g4 Neurod4 Tespa1 Patz1 Polm Actr2 Prorsd1 ENSMUSG00000085165 Dock2
Gm12160 Gm16034 Timd2 Gm16170 Mgat1 Rufy1 Mfap3 Fam114a2 Trpv2 Snord49b Snord49a 2410006H16Rik Pik3r5 Pik3r6 Gabarap Scimp ENSMUSG00000105756 ENSMUSG00000109715 Abr Phf12 Slfn5 Slfn8 Wfdc21 Sp2 Limd2
ENSMUSG00000075480 Arsg Slc16a6 Cd300a Cd300lf Tsen54 Caskin2 Unc13d Sec14l1 Cyth1 Cybc1 Atad2b ENSMUSG00000113669 Pik3cg Atxn7l1 ENSMUSG00000114141 Klhdc1 Arf6 ENSMUSG00000052673 Syne2 Fntb Churc1 Gm49654 ENSMUSG00000113776 Ptgr2
Gpatch2l Irf2bpl Gm53034 Gpr68 Vrk1 Cyp46a1 Pld4 Pacs2 Gm30239 Elmo1 H2ac13 H2bc13 H3c10 ENSMUSG00000105014 H3c6 Exoc2 Ly86 ENSMUSG00000100932 Gm48570 Edn1 Syk ENSMUSG00000080454 Rgs14 Hnrnpa0 Hnrnpk
Rmi1 Gm47918 ENSMUSG00000113473 Fbp2 Gm4811 A630019I02Rik ENSMUSG00000113631 Naip2 Lrrc70 Plpp1 Gm48857 Nr1d2 Prkcd Sh3bp5 Wdfy4 Arhgap22 Or4e2 Mrpl52 Lats2 Gm49361 ENSMUSG00000090881 Dleu2 ENSMUSG00000102151 Gm37820 Ints6
Mir6541 Nuggc Lcp1 ENSMUSG00000089733 ENSMUSG00000114980 Gpr18 Rpl37 ENSMUSG00000077737 ENSMUSG00000114998 Gm49285 Vps13b Gm10384 Zfp706 Gm26766 Gm22488 Ndufb9 Tatdn1 Cyrib Ptk2 Gm49066 Eppk1 Hgh1 Rpl8 Apol10b Myh9
Gm22107 Txn2 Ncf4 Rac2 Smdt1 Naga Pim3 ENSMUSG00000116058 Bin2 Zfp385a Nckap1l Gm49508 Gm15897 Gm18334 ENSMUSG00000060811 Polr2h Map3k13 1300002E11Rik Dgkg Pcyt1a Iqcg Rpl35a Hcls1 Gm9968 Arl13b
Synj1 Gm48978 ENSMUSG00000116691 Tagap Wtap ENSMUSG00000085705 Gm5165 9530082P21Rik Gm50275 Hmga1 Gm49774 Fgd2 Kifc1 H2-K2 H2-K1 H2-DMb2 Psmb8 Aif1 H2-D1 H2-Q4 ENSMUSG00000079505 H2-Q6 H2-Q7 Ppp1r11 Rcan2
Cnpy3 Rpl7l1 Trem4 Treml2 Treml6 Nfya Tbc1d5 Ebi3 Clpp Tnfsf9 Vav1 Wdr43 ENSMUSG00000117637 Togaram2 Nlrc4 Cdkl4 Reep5 Ndfip1 ENSMUSG00000099488 St8sia3os Mppe1 Mbd2 F830208F22Rik Slc14a1 Atp9b
Unc93b1 ENSMUSG00000024869 Gm16312 Nudt8 4833408A19Rik Tbc1d10c Gm50230 Pold4 Sipa1 Malat1 Ehd1 Gm14963 Ccdc88b Prdx5 Trmt112 Gpr137 Bad Slc15a3 ENSMUSG00000118027 Ccdc86 Pfpl Mpeg1 Fam111a Apba1 A930007I19Rik
Kif20b Pik3ap1 Scd4 Gm20395 Sfxn3 Arl3 Sfxn2 Calhm2 Gsto2 ENSMUSG00000092966 Itprip ENSMUSG00000097636 Dusp5 Gm50394 Celf2 Apbb1ip Gm53031 Agpat2 Gfi1b Spaca9 Dync2i2 Ptpa ENSMUSG00000087187 Kynu Zeb2
Zeb2os ENSMUSG00000098566 Rbm43 Gpd2 ENSMUSG00000054181 Gm13565 Itga4 Itprid2 Itgav Slc39a13 Madd ENSMUSG00000085261 ENSMUSG00000081010 Lmo2 Bmf Zfp106 Dusp2 Il1b Mavs Pank2 ENSMUSG00000082044 Pcna ENSMUSG00000087377 AU019990 Cst3
E130215H24Rik Fam110a Scrt2 Tspyl3 E2f1 Oser1 ENSMUSG00000099632 Ywhab Stk4 Cd40 ENSMUSG00000085129 Nfatc2 Gid8 Dido1 Rgs19 Ythdf3 Gm43671 Tbl1xr1 Nceh1 ENSMUSG00000105297 Ankub1 ENSMUSG00000097968 Platr10 Fcrl1 Dennd4b
S100a4 Mir8099-1 Ctss Gm43436 Gm43121 Phtf1 Phtf1os St7l Capza1 Gm43331 Cd53 Psma5 ENSMUSG00000085102 Fndc7 Gm4610 Dapp1 Gbp3 Nkain3 Clta Tomm5 Col15a1 n-R5s185 Inip Snx30 Mup7
Tlr4 Usp1 Yipf1 Efcab14 ENSMUSG00000028700 Tesk2 Dynlt4 Rps8 Gm26330 Snord55 Atp6v0b Gm12862 Gm12900 Akirin1 Sf3a3 Gm22660 Laptm5 Nudc Pnrc2 Cnr2 Padi2 Casp9 ENSMUSG00000098385 Noc2l Rsbn1l
Gm42660 ENSMUSG00000106269 Cad Prr14l Fam53a ENSMUSG00000097271 Sh3tc1 Wdr1 Gm45495 Tlr6 Grsf1 Btc Rchy1 Thap6 Nup54 Gm43148 Gm42913 Prkab1 Tmem116 Sh2b3 Ubc Gm10382 Bri3bp Gusb Ncf1
Ywhag Trim56 Pop7 9130604C24Rik Trappc14 6330418K02Rik Gm15708 Arpc1b Alox5ap Phf14 Irf5 Gm13852 Mtpn Tas2r138 Gimap5 ENSMUSG00000081872 Igkv10-96 Igkv10-95 Igkv12-89 Igkv12-44 Igkv8-30 Igkv8-21 Tet3 ENSMUSG00000101655 Gm44292
Edem1 Tada3 Arpc4 Clec4a1 ENSMUSG00000030337 Ferry3 Clec12a Gm44182 Arhgdib Cmas Itpr2 Pira13 Pira12 Lilra6 Gm15931 Epn1 Zfp296 Gm44659 Rps19 Gm44970 Rinl Catsperg1 Hcst Nfkbid Napsa
Cd37 ENSMUSG00000076036 Rps12l1 Lrrk1 Isg20 Ticrr Gm21057 ENSMUSG00000108757 Gm45206 Iqgap1 2900076A07Rik ENSMUSG00000093107 Mir1839 Gm10160 Tm6sf1 Gm45014 Picalm 2310010J17Rik Mrpl48 Plekhb1 Fam168a Anapc15 A730082K24Rik Smg1 4930583K01Rik
Gm23229 Dctn5 Palb2 Arhgap17 Atxn2l Gm21984 Orai3 Fus Armc5 Zfp696 Nsmce4a Abraxas2 Tnni2 Lsp1 Trappc5 Gm45231 Rasa3 Ikbkb Tacc1 ENSMUSG00000110127 Eri1 Irf2 Gm16675 Zfp869 Gmip
Gm45546 Niban3 ENSMUSG00000110685 ENSMUSG00000088460 Pkn1 Gm45778 D8Ertd738e Ier2 Dok4 Gm52979 Dpep2 Cog8 Nip7 Ap1g1 A530010L16Rik Zfp1006 Birc3 Gm24067 Icam1 Zfp809 Kcnj1 ENSMUSG00000066771 Bcl9l Bco2 Il18
Alg9 Rab39a ENSMUSG00000087801 Arid3b 4933433G08Rik Arpp19 Bcl2a1d Gm37560 Plscr1 Ppm1m Tlr9 Rassf1 Gmppb Shisa5 Cmtm7 Azi2 Xirp1 Gripap1 Rbm3 Rbm3os Cfp Gm21870 Arhgap4 ENSMUSG00000109459 Msn
Slc7a3 Ercc6l Gm19200 Chmp1b2 Tent5d Btk Ctps2
